GO term: peptidyl-proline 4-dioxygenase activity
Species: Caenorhabditis elegans
Database: Gene Ontology annotations
Description: Catalysis of the reaction: peptidyl L-proline + 2-oxoglutarate + O2 = peptidyl trans-4-hydroxy-L-proline + succinate + CO2.
Identifier: GO:0031545
Parent terms: is a peptidyl-proline dioxygenase activity
Child terms with annotated genes: procollagen-proline 4-dioxygenase activity (6); hypoxia-inducible factor-proline dioxygenase activity (1)
Aspect: molecular function
Evidence codes: IDA direct assay; IEA electronic annotation

Genes annotated directly (3):
- dpy-18 (Prolyl 4-hydroxylase subunit alpha-1): enables, IDA PMID:12417582; IEA
- egl-9 (Hypoxia-inducible factor prolyl hydroxylase): enables, IDA PMID:11595184
- phy-2 (Prolyl 4-hydroxylase subunit alpha-2): enables, IDA PMID:12417582; IEA

Further genes annotated to more specific terms (4):
C14E2.4, phy-3, phy-4, Y43F8B.19
